response to heparin
Rattus norvegicus, Gene Ontology annotations

Any process that results in a change in state or activity of a cell or an organism (in terms of movement, secretion, enzyme production, gene expression, etc.) as a result of a heparin stimulus.

Identifier: GO:0071503
Parent terms: is a response to nitrogen compound; is a response to oxygen-containing compound
Child terms with annotated genes: cellular response to heparin (3)
Aspect: biological process
Evidence codes: IEP expression pattern; ISO sequence orthology

Genes annotated directly (5):
- Actr3 (actin related protein 3): involved in, IEP PMID:17488504
- Cdh1 (cadherin 1): involved in, IEP PMID:16997938
- Ext1 (exostosin glycosyltransferase 1): acts upstream of or within, ISO
- Gpihbp1 (glycosylphosphatidylinositol anchored high density lipoprotein binding protein 1): involved in, ISO
- Hp (haptoglobin): involved in, IEP PMID:15856910

Further genes annotated to more specific terms (3):
- Egr1 (early growth response 1)
- Sox9 (SRY-box transcription factor 9)
- Slit2 (slit guidance ligand 2)
